GO term: intracellular protein transport
Species: Pseudomonas aeruginosa PAO1
Database: Gene Ontology annotations
Description: The directed movement of proteins in a cell, including the movement of proteins between specific compartments or structures within a cell, such as organelles of a eukaryotic cell.
Identifier: GO:0006886
Parent terms: is a protein transport; is a intracellular transport; part of intracellular protein localization
Child terms with annotated genes: intracellular protein transmembrane transport (8)
Aspect: biological process
Evidence codes: IEA electronic annotation

Genes annotated directly: involved in, IEA (4):
- secA (preprotein translocase subunit SecA)
- secE (preprotein translocase subunit SecE)
- secF (preprotein translocase subunit SecF)
- secD (preprotein translocase subunit SecD)

Further genes annotated to more specific terms (4):
- secG (preprotein translocase subunit SecG)
- tatC (transporter TatC)
- secY (preprotein translocase subunit SecY)
- tatB (sec-independent translocase)
